InterPro Predicted Protein Domain Annotations
Organism: Homo sapiens
Source: Harmonizome
Protein domains predicted for gene products based on sequence similarity to known domain signatures

Meiosis-specific nuclear structural protein 1: MNS1
Epididymal secretory protein E3-beta: EDDM3B
Uncharacterised protein family UPF0671: COA8
A-kinase anchor protein 13: AKAP13
Calcium/calmodulin-dependent protein kinase II inhibitor: CAMK2N1, CAMK2N2
Decaprenyl diphosphate synthase-like: DHDDS, NUS1
Beta defensin type: DEFB1, DEFB103A, DEFB4B, LOC100133267
Fucose-1-phosphate guanylyltransferase: FPGT
Bcl-2-like protein 11: BCL2L11
tRNA (uracil-O(2)-)-methyltransferase: TRMT44
Protein S100-A11: S100A11
Mediator complex, subunit Med7: MED7
Susceptibility to monomelic amyotrophy: CEP126
Transcription factor MafG: MAFG
Adaptor protein complex AP-2, alpha subunit: AP2A1, AP2A2
Domain of unknown function DUF4209: ERMARD
TIP49, C-terminal: RUVBL1, RUVBL2
tRNA (guanine(37)-N(1))-methyltransferase, eukaryotic: TRMT5
TspO/MBR-related protein: TSPO, TSPO2
Nuclear factor erythroid 2-related factor 1: NFE2L1
DNA polymerase epsilon, catalytic subunit A, C-terminal: POLE
ATPase, F1 complex, beta subunit: ATP5F1B
ATPase, F0 complex, subunit C: ATP5MC1, ATP5MC2, ATP5MC3
dTDP-4-dehydrorhamnose reductase family: MAT2B
Nuclear body protein SP140: SP140
Rotatin, N-terminal: RTTN
Uncharacterised domain NUC130/133, N-terminal: SDAD1
Moybdenum cofactor oxidoreductase, dimerisation: SUOX
RNA polymerase I, subunit A (TATA-binding protein-associated factor): TAF1A
Urocortin II/III: UCN2, UCN3
